Relations of Homo sapiens LPL in curated interaction databases, through Pathway Commons

LPL interacts with ANGPTL3 (IntAct) [PMID 19028676, 19318355]; ANGPTL4 (IntAct) [PMID 19028676, 19318355]; APOA5 (IntAct) [PMID 15178420]; APOC2 (HPRD) [PMID 10727238]; APP (BioGRID) [PMID 21832049]; ASCC2 (IntAct/BioGRID/HPRD) [PMID 16169070]; CALCOCO2 (BioGRID) [PMID 33545068]; CALR (BioGRID/HPRD) [PMID 12740382]; CCND1 (IntAct/BioGRID) [PMID 21988832]; CEP126 (IntAct/BioGRID/HPRD) [PMID 16169070]; CETP (HPRD) [PMID 9374130]; COPS6 (IntAct/BioGRID/HPRD) [PMID 16169070]; CUL3 (IntAct/BioGRID) [PMID 21145461]; DCX (BioGRID) [PMID 33961781]; DPP4 (BioGRID) [PMID 34709727]; E2F4 (BioGRID) [PMID 35253629]; EEF2KMT (BioGRID) [PMID 33961781]; EIF2B4 (IntAct) [PMID 32814053]; EMD (BioGRID) [PMID 12755701]; FHIP2A (IntAct) [PMID 34882091]; GPIHBP1 (IntAct) [PMID 20124439, 30559189]; LMF1 (BioGRID) [PMID 19783858]; LRP1 (BioGRID/HPRD) [PMID 1281473, 7510694, 7989348]; LRP2 (BioGRID/HPRD) [PMID 7686151]; LUC7L2 (IntAct/BioGRID/HPRD) [PMID 16169070].
LPL interacts with MAP1LC3B (BioGRID) [PMID 33545068]; MTRFR (BioGRID) [PMID 33961781]; NBR1 (BioGRID) [PMID 33545068]; NEIL3 (BioGRID) [PMID 35031058]; NEK4 (IntAct/BioGRID) [PMID 25798074]; NME4 (IntAct) [PMID 32814053]; NPHP1 (IntAct) [PMID 32814053]; OCRL (IntAct) [PMID 25107275]; PLK1 (IntAct/BioGRID) [PMID 19596235]; PRMT5 (IntAct) [PMID 32814053]; PSMD9 (IntAct) [PMID 32814053]; PTPN4 (IntAct/BioGRID/HPRD) [PMID 16169070]; RHOA (BioGRID) [PMID 31871319]; RPL18A (IntAct/BioGRID/HPRD) [PMID 16169070]; SLFN12 (IntAct) [PMID 32814053]; SNX12 (IntAct) [PMID 32814053]; SORT1 (IntAct) [PMID 10085125]; SQSTM1 (BioGRID) [PMID 33545068]; TAX1BP1 (BioGRID) [PMID 33545068]; TGOLN2 (IntAct/BioGRID) [PMID 32814053, 35696571]; TMEM185A (IntAct) [PMID 32814053]; TOLLIP (BioGRID) [PMID 33545068]; TSC22D2 (BioGRID) [PMID 27337956]; UBE2Z (IntAct/BioGRID/HPRD) [PMID 16169070]; VKORC1L1 (IntAct) [PMID 32814053].
LPL interacts with VLDLR (BioGRID/HPRD) [PMID 7592875].
LPL is in a complex with GPIHBP1 (IntAct) [PMID 14681455, 30559189, 31072929].